Organism: Bos taurus
Source: Gene Ontology annotations
Aspect: molecular function
Evidence codes: IBA biological aspect of ancestor; IEA electronic annotation

Genes annotated directly (1):
- NTRK2: enables, IBA; IEA

GO term: brain-derived neurotrophic factor receptor activity
Combining with a brain-derived neurotrophic factor and transmitting the signal across the plasma membrane to initiate a change in cell activity.
Identifier: GO:0060175
Synonyms: BDNF-activated receptor activity; brain-derived neurotrophic factor-activated receptor activity
Parent terms: is a transmembrane receptor protein tyrosine kinase activity; is a neurotrophin receptor activity
